cardiocyte differentiation
Danio rerio, FishEnrichr library Phenotype GeneRIF

Set type: genes linked to the term through PubMed papers that mention both

Genes (10):
kdm6ba, kdm6bb, mespaa, notch1a, nr2f1a, qkia, serpine1, tbx5a, tpcn2, tpm3
